Compound: Methoctramine
Species: Homo sapiens
Database: DSigDB
Evidence: ChEMBL activity

Targets (4):
- BLM (BLM RecQ like helicase): Potency 17782.8 nM
- EHMT2 (euchromatic histone lysine methyltransferase 2): Potency 10000.0 nM
- MPHOSPH8 (M-phase phosphoprotein 8): Potency 50118.7 nM
- NPSR1 (neuropeptide S receptor 1): Potency 12589.3 nM
